# diabetic angiopathy

Organism: Homo sapiens
Source: Rat Genome Database disease ontology annotations
Evidence codes: EXP inferred from experiment; IAGP association of genotype and phenotype; IDA direct assay; IEP expression pattern; ISO sequence orthology

A peripheral vascular disease that is characterized by narrowing of the arteries as a complication arising from chronic diabetes.

Genes annotated directly (49):
- ACE (angiotensin I converting enzyme): IAGP from OMIM; IAGP from ClinVar PMID:20093180; IAGP from ClinVar PMID:22095942; 1 more
- ADCY3 (adenylate cyclase 3): EXP from CTD PMID:25381014
- ADCY8 (adenylate cyclase 8): EXP from CTD PMID:25381014
- AGER (advanced glycosylation end-product specific receptor): EXP from CTD PMID:20372816
- ALB (albumin): EXP from CTD PMID:19733855
- ASS1 (argininosuccinate synthase 1): EXP from CTD PMID:25033204
- BDKRB1 (bradykinin receptor B1): ISO PMID:15878326
- CASP3 (caspase 3): EXP from CTD PMID:25381014
- CCL2 (C-C motif chemokine ligand 2): treatment, ISO PMID:23154660
- CD28 (CD28 molecule): IEP PMID:15504310
- CD40LG (CD40 ligand): IEP PMID:14963650
- CREM (cAMP responsive element modulator): EXP from CTD PMID:25381014
- CXCL12 (C-X-C motif chemokine ligand 12): susceptibility, IAGP PMID:16723689
- EPO (erythropoietin): IAGP from ClinVar; IAGP from OMIM
- F3 (coagulation factor III, tissue factor): IEP PMID:16371118; IEP PMID:9285207
- FAS (Fas cell surface death receptor): IEP PMID:15803113
- FASLG (Fas ligand): EXP from CTD PMID:25381014; IEP PMID:15803113
- FN1 (fibronectin 1): ISO PMID:12716757
- GCH1 (GTP cyclohydrolase 1): IAGP PMID:19515581
- GP1BA (glycoprotein Ib platelet subunit alpha): IEP PMID:21411989
- GPX1 (glutathione peroxidase 1): IEP PMID:16338763
- GSR (glutathione-disulfide reductase): IEP PMID:16338763
- HFE (homeostatic iron regulator): IAGP from ClinVar PMID:11875012
- HLA-DRB1 (major histocompatibility complex, class II, DR beta 1): susceptibility, IAGP PMID:23376458
- HMOX1 (heme oxygenase 1): EXP from CTD PMID:16959961
- HP (haptoglobin): EXP from CTD PMID:16597321
- ICAM1 (intercellular adhesion molecule 1): ISO PMID:18093596; ISO PMID:18796303
- IGFBP1 (insulin like growth factor binding protein 1): IAGP PMID:16306374
- IL1RN (interleukin 1 receptor antagonist): IAGP from OMIM
- ITGAM (integrin subunit alpha M): IEP PMID:18496641
- MMP14 (matrix metallopeptidase 14): IEP PMID:12477149
- MTHFR (methylenetetrahydrofolate reductase): EXP from CTD PMID:16681562
- NOS2 (nitric oxide synthase 2): ISO PMID:19241604; ISO PMID:19587355
- NOS3 (nitric oxide synthase 3): EXP from CTD PMID:12124201; ISO PMID:19241604 | treatment, ISO PMID:29329611
- PECAM1 (platelet and endothelial cell adhesion molecule 1): ISO PMID:10329590
- PLAT (plasminogen activator, tissue type): IDA PMID:18945481
- PON1 (paraoxonase 1): IAGP from ClinVar PMID:11335891; IAGP PMID:17949258
- PTK2B (protein tyrosine kinase 2 beta): treatment, ISO PMID:21926342
- RBP4 (retinol binding protein 4): disease progression, IEP PMID:33294897
- RELA (RELA proto-oncogene, NF-kB subunit): EXP from CTD PMID:25381014
- SERPINE1 (serpin family E member 1): susceptibility, IAGP PMID:9844142
- SERPINF1 (serpin family F member 1): EXP from CTD PMID:25381014
- SOD1 (superoxide dismutase 1): IEP PMID:16338763
- SOD2 (superoxide dismutase 2): IAGP from OMIM; IAGP from ClinVar PMID:10425186
- SPARC (secreted protein acidic and cysteine rich): ISO PMID:10625572
- THBS1 (thrombospondin 1): EXP from CTD PMID:25381014
- THBS2 (thrombospondin 2): EXP from CTD PMID:25381014
- TNF (tumor necrosis factor): susceptibility, IAGP PMID:18575614
- VEGFA (vascular endothelial growth factor A): IAGP from ClinVar; IAGP from OMIM; IAGP from ClinVar PMID:25741868; 2 more

Further genes annotated to more specific terms (159):
A2M, ACE2, ACP1, ADAMTS9-AS2, ADIPOQ, ADM, ADRB3, AGT, AGTR1, AKR1B1, AKT1, ANG, ANGPT1, ANGPT2, AOC3, APOA4, APOB, APOC3, APOE, APOH, AQP4, ATG7, BCOR, BDNF, BECN1,
CALD1, CALU, CASP9, CAT, CCL5, CCN1, CCN2, CCR5, CD34, CD59, CDKAL1, CFB, CFH, CLDN1, CLU, COL5A2, COL6A3, CORO1C, CRP, CXCL10, CYBA, DLL4, EDN1, EGFR, ELN,
ELOVL4, ENG, ENPP2, EP300, F13A1, F7, FGF2, FLT1, FUCA1, GAD2, GAPDH, GC, GGT1, GH1, GJA1, GLO1, GLUL, GSTM1, GSTT1, H19, HES1, HEY2, HGF, HIF1A, HLA-B,
HLA-DQB1, HRAS, HSPA1B, IGF1, IGF1R, IL10, IL15, IL18, IL1A, IL1B, IL6, IL6R, INS, INSR, IREB2, ITGA2, ITGA4, ITGB3, JAG1, KCNJ10, KDM1A, KEAP1, LRRC32, LTA, MAP3K8,
MBL2, MESP1, MFN2, MIR126, MIR15A, MIR17, MIR21, MIR210, MIR23A, MIR29A, MIR320A, MIR320B1, MIR423, MIR499A, MIR93, MMP2, MMP9, MYSM1, NFE2L2, NGF, NOS1, NOTCH1, NPPA, NPR3, NR3C1,
NRP1, NUTF2, OCLN, PDGFB, PDGFRB, PF4, PGF, PIK3CG, PLK4, PPARG, PPARGC1A, PTEN, PTPN1, PTX3, RETN, ROBO1, SERPINA4, SGF29, SIRT1, SLIT2, SOD3, SRSF6, STRA6, TGFBR2, TIMM44,
TLR4, UTS2, VCAM1, VDR, VPS26A, VTN, VWF, WFS1, XRCC1

Identifier: DOID:11713
Synonyms: diabetic angiopathies; diabetic microangiopathies; Diabetic Microangiopathy; diabetic peripheral angiopathy; diabetic vascular complication; diabetic vascular complications
Parent terms: is a peripheral vascular disease; is a Diabetes Complications; is a type 2 diabetes mellitus
Child terms with annotated genes: diabetic retinopathy (174); Diabetic Foot (18)
